Set: RAD23A
Species: Homo sapiens
Database: Harmonizome dataset Pathway Commons Protein-Protein Interactions
Description: RAD23 homolog A (S. cerevisiae). The protein encoded by this gene is one of two human homologs of Saccharomyces cerevisiae Rad23, a protein involved in nucleotide excision repair. Proteins in this family have a modular domain structure consisting of an ubiquitin-like domain (UbL), ubiquitin-associated domain 1 (UbA1), XPC-binding domain and UbA2. The protein encoded by this gene plays an important role in nucleotide excision repair and also in delivery of polyubiquitinated proteins to the proteasome. Alternative splicing results in multiple transcript variants encoding multiple isoforms. [provided by RefSeq, Jun 2012] (NCBI Entrez Gene Database, 5886)
Link: http://www.ncbi.nlm.nih.gov/gene/5886
Set type: interacting protein
Association: protein-protein associations from low-throughput or high-throughput protein-protein interaction data
Measurement: association by data aggregation

Genes (443):
RAB6A, HADHB, IMMT, PSMC5, VAV2, SLC25A12, CAMK2A, DHRS7B, KRTCAP2, WARS1, RAB1B, TMEM33, EEF1A1, CDC37, SYNJ2BP, FAM186B, MAST1, EPHX1, XPO5, EIF2S1, CCDC47, GCC2, CEPT1, YWHAB, COX5A,
PSME4, PSMB4, VDAC1, BRCA2, ERC1, TECR, DNAJA2, TAGLN2, PSMA4, STIP1, C3, SSR3, FILIP1, PPP2R5C, TNS2, HEXA, DNAJC7, TTC1, SCAMP3, HSD17B12, TFRC, CEP76, TOMM70, PABPC1, SEM1,
RPL27, CYB5B, CPT2, KPNB1, UIMC1, IFIT3, RPS3A, NOMO3, PHB2, HNRNPM, CDC34, CCT2, HSPA8, SLC25A1, NME2, ATP1A1, SLC25A18, STAT2, LRPPRC, EEF1B2, TUBB, RPL3, XPC, GIGYF1, PSMB7,
TIMM50, SLC16A1, RPL15, HNRNPDL, RAB7A, RNF115, DNAJA1, VCP, TUBB4B, ALG1, RPL17, PGRMC1, ADRM1, RPLP1, BASP1, AIFM1, ZNG1F, DNAJC11, EPRS1, ST13, RUVBL2, RPL7, TOMM22, TMEM205, SDF4,
FANCI, UQCRC2, PSMB3, PSMD8, SLC25A4, CLPP, GID8, RPL5, CCNA2, LSM4, HUWE1, RAD23B, ECPAS, DCTPP1, PSMC2, PHGDH, ELOB, UFL1, YWHAZ, CLPB, NUCLEOLIN, PSMA1, PELO, USP5, UBB,
ATP5F1D, FLNC, ATXN7, HNRNPK, IFIT5, CCT5, TXN, SQSTM1, SEC61B, EMD, USP14, CEP250, PSMD5, NDUFAF4, CCNB1, NUP205, PARP1, SSR4, PSMD11, RPSA, TBCE, YWHAE, RPS28, ATXN10, RPL21,
SLC25A6, RPL8, PSMC3, SDHA, RPS27A, GCN1, SLC25A5, ATP5PB, COX17, ATP5MF, TACC3, TMED2, NDUFA5, SNRPF, TIMM23, ESYT2, NDUFA8, FKBP9, ZMPSTE24, UBE2D1, PSMD2, DHRS7, MDM2, ABHD12, SERBP1,
RAB11A, FKBP8, UQCRC1, EEF1G, NDUFAF3, FAF1, LETM1, ASPH, UBQLN2, UBL7, CANX, PSMA5, STOML2, PSMA3, OSBPL8, PSMC1, PSMA2, HSPA6, DNAJA4, PSMB6, SLC3A2, CHCHD3, SLC37A4, RAB10, PSMD14,
SH3RF2, XRCC5, RPS27, ATP5MG, CHCHD6, PCDH10, RPN1, EP300, CYB5R3, TM9SF2, NDUFS7, PSMD1, RPL26, BAX, MAD2L1, SPTLC1, EIF4A1, FAM162A, SEC22B, TMED10, PCBP2, HADHA, ERLIN2, UBA1, VAMP3,
COXFA4, ACOT8, HSPBP1, ARL8A, CDIPT, PSEN1, TARS2, UBE3A, PHAX, TXNL1, UBE2N, ATP5F1A, HERC4, PRKN, RPL29, ALYREF, SLC25A10, MORC3, RPN2, DAD1, FLNB, RFT1, TNPO3, UBA3, MAIP1,
PSMC6, MMS19, HNRNPD, PCBP1, ATP5PO, RPL4, IRAK1, NDUFA13, STAT3, VIM, UBE2L6, RAB21, SRSF2, COX4I1, LOXL4, HSPA1B, PSMD4, PPP6C, UBAC1, EEF2, PSMD12, PSMA6, SLC1A5, RPS6, RNF32,
PTTG1, SLC25A3, POLDIP2, AFG3L2, LMAN2, RANBP1, PHB1, MPG, UBE2C, VDAC2, BAG2, UBE2R2, LAMP1, CLNS1A, LYPLAL1, MTA2, COX6C, ATXN2L, SEC61A1, CCDC85C, FANCD2, RPL35, TRIM28, TNPO2, GTF2H1,
DBI, PSMD3, BCAP31, RPL18, UBA6, IMPDH2, CLPX, ATP5PF, EPS15, RPL19, UBQLN1, SRPRB, UCHL5, PRKDC, PI4K2A, ATP2A2, MLF2, HSP90AA1, ACTB, TP53, PGRMC2, ARCN1, NGLY1, KPNA2, CCDC124,
STUB1, UBQLN4, TUBB6, CHP1, PSMD7, RPLP2, SLC25A11, GTF3C5, RPL6, PSMC4, PTRH2, PSMB2, HM13, USP25, PNKD, IARS1, PPP2R1A, PCYOX1, DPM1, RANBP9, TMEM109, RBBP4, SZT2, POLR2H, CCT7,
HACD3, CALM1, SKP1, MARS1, C1QBP, UBC, PRDX1, PCMT1, DHCR7, SCO2, RAB14, VAPA, USP13, RPL13, CREBBP, SLC25A13, SSR1, OTUD1, EWSR1, CLTA, A2M, SACM1L, VAT1, TUBB4A, RPL22,
ATP5PD, SMC4, PSMA7, SYNGR1, RPL36, USP7, PCNA, YBX1, MLLT11, TRAF2, PSMB1, NDUFS3, CSE1L, LMAN1, RPS14, BSG, XPOT, PSMD13, IRS4, NAP1L1, TRNT1, HSP90AB1, UBE2L3, SORD, DCLRE1B,
ATP1B3, TMX1, GTF3C3, SV2A, RPL23, RUVBL1, M6PR, TIMM10, XPO1, RAB5C, TUBB2A, AURKB, PPP2R1B, ELOC, ECSIT, RPL12, GTF3C4, MSH6, GNPDA1, RPS4X, AUP1, TUBB3, PYGL, NIPSNAP1, PDE6D,
UBR4, ATP5F1C, RCN2, RPL23A, PSMB5, BZW1, PPP2CB, OGFOD1, FLNA, UBE4B, SFXN1, PAX3, PSMD6, ATP5MK, NT5C2, ATXN3, DLG4, GNB3
